GO term: RNA localization
Species: Caenorhabditis elegans
Database: Gene Ontology annotations
Description: A process in which RNA is transported to, or maintained in, a specific location.
Identifier: GO:0006403
Synonyms: establishment and maintenance of RNA localization; RNA localisation
Parent terms: is a macromolecule localization
Child terms with annotated genes: intracellular mRNA localization (2); establishment of RNA localization (54)
Aspect: biological process
Evidence codes: IMP mutant phenotype

Genes annotated directly (1):
- tbc-11 (Rab GTPase-activating protein tbc-11): involved in, IMP PMID:33826611

Further genes annotated to more specific terms (56):
aly-1, aly-2, aly-3, C02B10.4, C08A9.3, C27F2.10, C30E1.4, cdl-1, chup-1, ddx-19, dss-1, F13B12.1, F18H3.4, F23F1.5, F32B4.2, hel-1, mcm-3AP, mrpl-18, ncbp-1, ncbp-2, npp-10, npp-11, npp-13, npp-14, npp-15,
npp-2, npp-21, npp-4, npp-5, npp-6, npp-7, npp-8, nrde-3, nxf-1, nxf-2, nxt-1, pgl-1, rae-1, ran-1, sid-1, sid-2, sid-5, stau-1, T01C3.2, T16G12.6, tag-115, thoc-1, thoc-2, thoc-3, thoc-5,
thoc-7, tomm-20, xpo-3, Y43F8C.11, Y53G8AR.6, Y71H2B.2
